Organism: Mus musculus
Source: miEAA, NPInter precursor

microRNAs (1):
- mmu-mir-145a

microRNA set: 4933407K13Rik
